GO term: vasopressin receptor activity
Species: Mus musculus
Database: Gene Ontology annotations
Description: Combining with vasopressin to initiate a change in cell activity.
Identifier: GO:0005000
Parent terms: is a G protein-coupled peptide receptor activity
Aspect: molecular function
Evidence codes: IBA biological aspect of ancestor; IDA direct assay; IEA electronic annotation; ISO sequence orthology; ISS sequence or structural similarity

Genes annotated directly (7):
- Avpr2 (arginine vasopressin receptor 2): enables, IEA; ISS; IBA; ISO
- Nlrp6 (NLR family, pyrin domain containing 6): enables, ISS; IBA; ISO
- Avpr1b (arginine vasopressin receptor 1B): enables, IEA; IBA; ISO
- Avpr1a (arginine vasopressin receptor 1A): enables, IEA; IBA; ISO
- Oxtr (oxytocin receptor): enables, IEA; IBA
- Npsr1 (neuropeptide S receptor 1): enables, IEA
- Inpp5k (inositol polyphosphate 5-phosphatase K): enables, IDA PMID:21938401
